Set: TG(22:2(13Z,16Z)/18:3(9Z,12Z,15Z)/22:4(7Z,10Z,13Z,16Z))
Species: Homo sapiens
Database: Harmonizome dataset HMDB Metabolites of Enzymes
Link: http://www.hmdb.ca/metabolites/HMDB54572
Set type: metabolite
Association: protein-metabolite associations by manual literature curation
Measurement: association by literature curation

Genes (34):
APOA1, APOA4, APOA5, APOB, APOC3, APOE, CD36, CEL, CES1, CETP, CPT1A, CPT1B, CPT2, DGAT1, DGAT2, LIPA, LIPC, LIPE, LIPF, LIPG, LPL, MGLL, MOGAT1, MOGAT2, MOGAT3,
MTTP, P4HB, PLB1, PNLIP, PNLIPRP1, PNLIPRP2, PNPLA3, PNPLA4, SLC27A1
